GO term: spindle localization
Species: Gallus gallus
Database: Gene Ontology annotations
Description: Any process in which is the spindle is transported to, and/or maintained in, a specific location.
Identifier: GO:0051653
Synonyms: establishment and maintenance of spindle localization; spindle localisation
Parent terms: is a cell cycle process; is a organelle localization
Child terms with annotated genes: establishment of spindle localization (34)
Aspect: biological process
Evidence codes: IEA electronic annotation

Genes annotated directly (1):
- ASPM (abnormal spindle microtubule assembly): involved in, IEA

Further genes annotated to more specific terms (33):
- ANKFN1 (ankyrin repeat and fibronectin type III domain containing 1)
- ANKFN1L (ankyrin repeat and fibronectin type-III domain-containing 1-like)
- CCDC66 (coiled-coil domain containing 66)
- CDK5RAP2 (CDK5 regulatory subunit associated protein 2)
- CENPA (centromere protein A)
- CLASP2 (cytoplasmic linker associated protein 2)
- DCTN1 (dynactin subunit 1)
- DYNC1H1 (dynein cytoplasmic 1 heavy chain 1)
- ENKD1 (enkurin domain containing 1)
- GJA1 (gap junction protein alpha 1)
- GPSM1 (G protein signaling modulator 1)
- GPSM2 (G protein signaling modulator 2)
- HDAC3 (histone deacetylase 3)
- HTT (huntingtin)
- ITGB1 (integrin subunit beta 1)
- LLGL1 (LLGL1, scribble cell polarity complex component)
- LLGL2 (LLGL2, scribble cell polarity complex component)
- MAPRE1 (microtubule associated protein RP/EB family member 1)
- MOS (v-mos Moloney murine sarcoma viral oncogene homolog)
- NDC80 (NDC80, kinetochore complex component)
- NDE1 (nudE neurodevelopment protein 1)
- NDEL1 (nudE neurodevelopment protein 1 like 1)
- NSFL1C (NSFL1 cofactor)
- NUMA1 (nuclear mitotic apparatus protein 1)
- NUSAP1 (nucleolar and spindle associated protein 1)
- PAFAH1B1 (platelet activating factor acetylhydrolase 1b regulatory subunit 1)
- PKHD1 (polycystic kidney and hepatic disease 1 (autosomal recessive))
- SKA3 (spindle and kinetochore associated complex subunit 3)
- SPDL1 (spindle apparatus coiled-coil protein 1)
- SPIRE1 (spire type actin nucleation factor 1)
- SPIRE1L (spire-type actin nucleation factor 1-like)
- SPIRE2 (spire-type actin nucleation factor 2)
- UBXN2B (UBX domain protein 2B)
